Organism: Homo sapiens
Source: Enrichr library Allen Brain Atlas 10x scRNA 2021
Set type: marker genes of a cell type
Resource: https://portal.brain-map.org/

Up-regulated or higher (100):
AEN, ANAPC4, ANKRD18DP, ANKRD27, ARF5, ATG4C, ATP10D, AZIN2, BEAN1, BMAL1, C11orf87, CA11, CABCOCO1, CCDC175, CCSAP, CFAP20DC, CFAP20DC-AS1, CNIH3, COL26A1, CPNE9, CUL4A, CYP46A1, DCBLD2, ECE1, EXTL2,
FGD6, FIG4, GK, HES6, HIF1A, ITGA9-AS1, ITPK1, JCAD, LINC01106, LOC100996724, LOC101927296, LOC101928307, LOC101929163, LOC102724643, LOC105369172, LOC105370610, LOC105371953, LOC105376004, LOC105376637, LOC105377110, LOC105377540, LOC105377785, LOC105377864, LOC105378246, LOC105379057,
LRRC4, LSM6, LZTFL1, LZTS3, MFAP3L, MGAT5B, MRPL3, MTHFD2L, MYLK, NBPF19, NCKIPSD, NCOA3, NIM1K, NT5DC3, OLFM2, OSBPL5, P4HA1, PLXND1, POGK, PRDM11, PRPS2, PRSS12, RASGEF1C, RFX8, RIMS3,
RORB-AS1, RPSA, SCRG1, SGPL1, SGTB, SHROOM3, SLC20A1, SLC25A37, SLC30A7, SMYD2, SNX3, SPPL2A, SUCLA2, TMEM150C, TMEM266, TNPO3, TOM1L1, TSPAN9, UXS1, VIPR2, WASHC4, YPEL2, ZDHHC11B, ZNF718, ZNF800

Down-regulated or lower (16):
ANO4, DOK6, DSCAML1, FCHSD2, GRIA1, INPP4B, KIAA1217, LOC105373893, LOC284930, NETO2, PEX5L, PHYHIPL, ROBO1, RPS6KA2, ZNF385D, ZNF608

Set: Human Exc L2-3 RORB CCDC68
